Set: MLXIP
Species: Mus musculus
Database: Enrichr library JASPAR PWM Mouse 2025
Set type: genes with a predicted binding motif of a transcription factor near the promoter
Resource: https://jaspar.elixir.no/

Genes (119):
Nnt, Jpt2, Hdac2, Prmt1, Dvl2, Klf15, Bcl2a1a, Gtf2h1, Dhodh, Nrg4, Cthrc1, Garem2, Stmn1, Snrpa, Cd300lf, C1qtnf2, Sack1f, Rad9a, Tmem266, Kiss1, Irak4, Apex1, Lrig3, Sycp1, Fam184b,
Serpinb9, ZNF724, Wdr88, Rragb, Chchd4, ZNF429, GTF2IRD2B, Mpp2, Golt1a, Clcn7, Slc7a5, ZNF34, Osgep, Ilf3, Arhgap12, Kcng1, Ptbp1, Ppargc1b, Cops7a, Prdm4, Ube2q1, Sae1, Jph1, Sox8, Nop2,
Ptprs, Sycp3, Cxcl3, Ccdc116, Sppl3, Rcbtb1, Hspe1, H2al3, Nxf2, Prdx5, Hdgf, Ubap2l, Vps26a, Ppy, Foxred2, Rnf212, Gas2, Fancf, Ccdc9, Hspd1, Prelid3a, Nat10, SSX4B, Get3, Cwc22,
Acot1, Cecr2, Cdk4, Gns, Cdk6, Dnajc5, Mfsd1, Prr3, Dyrk1b, Ube2b, Gnl1, Ino80, DYNLT2, Oxct2a, Nup50, Napsa, Tceal6, Pus7l, Zmym6, Tnpo2, Amdhd2, Cc2d1b, Cplx3, Ciart, Lamp1,
Ccdc73, Aspscr1, ZNF845, Fam178b, Mthfr, Ddah1, 6430548M08Rik, Hspbap1, ZNF510, Tfdp1, Cuta, Prss41, Cd164, Hps5, Bax, Slc51a, Trmo, Slc20a1, Hook2
